inositol-polyphosphate 5-phosphatase activity
Dictyostelium discoideum, Gene Ontology annotations

Catalysis of the reactions: D-myo-inositol 1,4,5-trisphosphate + H2O = myo-inositol 1,4-bisphosphate + phosphate, and 1D-myo-inositol 1,3,4,5-tetrakisphosphate + H2O = 1D-myo-inositol 1,3,4-trisphosphate + phosphate.

Identifier: GO:0004445
Parent terms: is a inositol trisphosphate phosphatase activity
Child terms with annotated genes: inositol-1,4,5-trisphosphate 5-phosphatase activity (1)
Aspect: molecular function
Evidence codes: IBA biological aspect of ancestor; IDA direct assay; IEA electronic annotation; ISS sequence or structural similarity

Genes annotated directly (4):
- Dd5P1 (inositol 5-phosphatase): enables, ISS PMID:12464622
- Dd5P2 (inositol 5-phosphatase): enables, IDA PMID:12464622; IBA
- Dd5P3 (inositol 5-phosphatase): enables, IDA PMID:12464622
- Dd5P4 (RhoGAP domain-containing protein): enables, IDA PMID:12464622; IEA; IBA
